oxalate metabolic process
Canis lupus familiaris, Gene Ontology annotations

The chemical reactions and pathways involving oxalate, the organic acid ethanedioate.

Identifier: GO:0033609
Synonyms: ethanedioate metabolic process; ethanedioic acid metabolic process; oxalate metabolism; oxalic acid metabolic process
Parent terms: is a dicarboxylic acid metabolic process
Aspect: biological process
Evidence codes: IEA electronic annotation

Genes annotated directly (1):
- HOGA1 (4-hydroxy-2-oxoglutarate aldolase 1): involved in, IEA
